Organism: Homo sapiens
Source: Harmonizome dataset GeneRIF Biological Term Annotations
Set type: biological term
Association: gene-biological term associations from literature-supported statements describing functions of genes
Measurement: association by literature curation

Genes (55):
ACE ACKR1 AK1 ALOX5 APP BIRC5 BMPR2 CCL2 CD200 CD4 CD8A CGB3 CHI3L1 CHRNB2 COMT CRP CTSB CXCR4 CYP1B1 CYP2A6 CYP2C19 DRD2 ECM1 FSHB FTO
FUT2 GNB3 HLA-DPB1 HLA-G IFNG IFNL3 IL1A IL1B KLF13 KLF9 LEP MC1R MGMT NPPB PAK4 PHF6 PROK1 RBP4 REN RPE65 SIX2 SLC6A3 SOD1 TADA1 TEX101
TG TGFB1 TP53 TWIST1 VEGFA

Gene set: success
